Organism: Macaca mulatta
Source: Gene Ontology annotations
Aspect: cellular component
Evidence codes: IBA biological aspect of ancestor; IEA electronic annotation

Genes annotated directly (1):
- RASSF9 (Ras association domain family member 9): located in, IEA | is active in, IBA

Further genes annotated to more specific terms (17):
AFTPH, AP1B1, AP1G1, AP1G2, AP1M1, AP1M2, AP1S1, AP1S2, AP1S3, AP4B1, CLBA1, CLTA, CLTB, CLTC, CLTCL1, SLC18A3, SYNRG

GO term: trans-Golgi network transport vesicle membrane
The lipid bilayer surrounding a vesicle transporting substances between the trans-Golgi network and other parts of the cell.
Identifier: GO:0012510
Synonyms: TGN transport vesicle membrane; trans-Golgi network constitutive secretory pathway transport vesicle membrane
Parent terms: is a transport vesicle membrane; is a Golgi-associated vesicle membrane; is a clathrin-coated vesicle membrane; part of trans-Golgi network transport vesicle
Child terms with annotated genes: clathrin coat of trans-Golgi network vesicle (16); cytoplasmic side of trans-Golgi network transport vesicle membrane (1)
